# RP11-429P3.4

Organism: Homo sapiens
Source: miEAA, NPInter mature

microRNAs (18):
hsa-miR-326, hsa-miR-330-3p, hsa-miR-378e, hsa-miR-378f, hsa-miR-382-5p, hsa-miR-378d, hsa-miR-378a-5p, hsa-miR-378b, hsa-miR-185-3p, hsa-miR-320b, hsa-miR-378c, hsa-miR-1197, hsa-miR-378i, hsa-miR-422a, hsa-miR-378h, hsa-miR-320d, hsa-miR-320c, hsa-miR-4429
